hyperekplexia 2
Mus musculus, Rat Genome Database disease ontology annotations

A hyperekplexia that has material basis in compound heterozygous or homozygous mutation in the GLRB gene on chromosome 4q32.

Identifier: DOID:0060697
Synonyms: GLRB-RELATED CONDITION; HKPX2
Parent terms: is a autosomal recessive disease; is a hyperekplexia
Evidence codes: IAGP association of genotype and phenotype; ISO sequence orthology

Genes annotated directly (1):
- Glrb (glycine receptor, beta subunit): IAGP from MouseDO; ISO from OMIM; ISO from ClinVar PMID:16199547
